Organism: Mus musculus
Source: Enrichr library ENCODE TF ChIP-seq 2015
Set type: target genes near binding peaks of a transcription factor in ChIP experiments
Resource: http://genome.ucsc.edu/ENCODE/downloads.html

Genes (251):
Klhl15, Sec22b, Lck, Ube2l3, Tmem25, Zfp553, Mir3109, Nfe2l2, Vcf2, AW495222, Spryd3, 1700063O14Rik, 1700109G15Rik, Higd1a, Zfp58, Zdhhc20, Tnfsf10, Bmal2, Lgals4, Slfn5, 1700122O11Rik, Ocrl, Nr2f1os, Proser1, Aldoa,
Sec14l2, Scd4, Map2k3os, Gab2, Pttg1, Adap1, Dhrs7, Simc1, Rasgef1c, Gm20324, Adam22, Zfp219, Ccnd3, Rgs9bp, Fbxo9, Scly, Ptpn3, Ago2, Ncor2, Pkp1, Rrp36, Itm2c, Ahsg, Stx1a, Arhgap27,
Tkt, Scp2, 2310011J03Rik, Ephx2, Cog2, Plcxd1, Mir1982, Zfp458, Washc3, Iqcc, Icam1, Necap2, Mtmr12, Lage3, Cilk1, Ap1s1, Capzb, Zfp691, Egln1, Lgals6, Spn, Mir546, Slc25a36, S1pr2, Pfkfb1,
Akap8l, Cnn2, Zfta, Lpcat1, Tmem242, Pdyn, Slc43a2, Ccl27a, Tmem253, Itpk1, Rplp2-ps1, Bicdl2, Tnfaip8l2, Prag1, Itpripl2, Pip5k1c, Gm4532, Ass1, Wasf2, Map2k6, Lpin1, Rab35, Mbtps2, Rasgrp4, Fndc5,
Cbfa2t2, Slc25a35, Dnal4, Rnf44, Msi2, Capn9, Psme1, Snhg20, Ppp2r3a, Gm7538, Ino80dos, Micu2, Cdcp2, Brap, Mier2, Mapk7, Itga10, Gm1123, Nodal, Mknk1, Gnat2, Avil, Nr2f1, Slc22a3, Trnt1,
Selenbp1, Gm4262, Dnajc21, Cd84, Sh3bp1, Lyrm9, Wnt11, Slc25a51, Anxa2, Lrp5, 1110006O24Rik, Csf2ra, Zfp579, Sdhc, Tmco4, Stx6, Cmtm4, Macroh2a1, Cel, Snord99, Gm19710, Heg1, Grm2, Atxn2, Mprip,
Snora16a, Fndc9, Tmed8, Snn, Ccn5, Naa35, Elavl1, Nhlrc3, Tgif2, Or2ab1, Bri3bp, Ociad2, Mpz, Gna11, H2-Ob, Mir326, Stard4, Spata45, Mir3089, Zfp282, Adamtsl5, Map2k3, 1700072O05Rik, Cep85, Ly6c2,
Dock10, Mapk4, Ckap4, Phc1, Acadvl, Kcnk4, Itgal, Cdk2ap1, Ccdc88b, Itgax, Nthl1, Asb6, Unk, Uqcc5, Nudt14, Ccdc97, Pnkp, Snora61, Tbrg3, Synrg, Ciart, Fgf21, Ankrd27, Apex2, Cnot8,
Stmp1, Popdc2, Tbl1x, D630033O11Rik, Ube2f, Hpcal1, Peli3, Snora44, Slc22a4, B4galnt2, Acyp1, Ccl25, Hax1, Sh3bgrl, Gm11437, Arl14ep, Nat10, Osm, Cd74, Khk, Mcur1, Slc67a1, Tyro3, Zfp746, Fbxo10,
Ldlrad1, Tsc2, Fdx2, Ldlrad4, Derl3, Dusp7, Zfp236, Bahd1, Ncf1, Trim25, Tjp3, Gtf3c5, Lmnb1, Rpl41, Gm2a, Acad10, Cyrib, Abhd16a, Capn8, Cops8, Rab25, Taok3, Ino80d, Syde2, Alkbh2,
C030037D09Rik

Set: ZKSCAN1 MEL cell line mm9
